Gene set: PHA(WBbt:0007807)
Species: Caenorhabditis elegans
Database: WormEnrichr library Anatomic Associations WormBase 2018
Set type: genes associated with an anatomical structure

Genes (92):
- acc-2 (Acetylcholine-gated chloride channel subunit acc-2)
- amx-1 (Lysine-specific histone demethylase 1B homolog)
- arl-13 (ADP-ribosylation factor-like protein 13B)
- arl-6 (ADP-ribosylation factor-like protein 6)
- bra-1 (MYND-type domain-containing protein)
- C33A12.4 (TFIP11)
- ceh-14 (LIM/homeobox protein ceh-14)
- ceh-19 (Homeobox protein ceh-19)
- che-2 (WD_REPEATS_REGION domain-containing protein)
- che-7 (Innexin)
- clhm-1 (Calcium homeostasis modulator protein)
- cnx-1 (Calnexin)
- coq-8 (Atypical kinase coq-8, mitochondrial)
- djr-1.2 (Glutathione-independent glyoxalase DJR-1.2)
- dkf-1 (Serine/threonine-protein kinase dkf-1)
- dmsr-1 (G-protein coupled receptor dmsr-1)
- dop-5 (G-protein coupled receptors family 1 profile domain-containing protein)
- dop-6 (G-protein coupled receptors family 1 profile domain-containing protein)
- dyf-11 (TRAF3-interacting protein 1)
- dyf-3 (Clusterin-associated protein 1 homolog)
- eat-4 (Major facilitator superfamily (MFS) profile domain-containing protein;putative vesicular glutamate transporter eat-4)
- egl-43 (Zinc finger protein egl-43)
- flp-15 (FMRF-Like Peptide)
- flp-4 (FMRF-Like Peptide)
- fut-1 (Alpha-(1,3)-fucosyltransferase fut-1)
- gcy-12 (Receptor-type guanylate cyclase gcy-12)
- gcy-17 (Receptor-type guanylate cyclase gcy-17)
- goa-1 (Guanine nucleotide-binding protein G(o) subunit alpha)
- gpa-1 (Guanine nucleotide-binding protein alpha-1 subunit)
- gpa-13 (Guanine nucleotide-binding protein alpha-13 subunit)
- gpa-14 (Guanine nucleotide-binding protein alpha-14 subunit)
- gpa-15 (Guanine nucleotide-binding protein alpha-15 subunit)
- gpa-2 (Guanine nucleotide-binding protein alpha-2 subunit)
- gpa-3 (Guanine nucleotide-binding protein alpha-3 subunit)
- gpa-6 (Guanine nucleotide-binding protein alpha-6 subunit)
- hlh-29 (BHLH domain-containing protein)
- ida-1 (Receptor-type tyrosine-protein phosphatase-like ida-1)
- ift-81 (Intraflagellar transport protein 81 homolog)
- inx-13 (Innexin)
- inx-19 (Innexin-19)
- jbts-14 (Transmembrane protein 237 homolog)
- K07C11.10 (BBSome-interacting protein 1)
- kqt-3 (Potassium voltage-gated channel subfamily KQT member 1)
- lin-11 (Protein lin-11)
- lite-1 (High-energy light unresponsive protein 1)
- maph-9 (Protein maph-9)
- mapk-15 (Mitogen-activated protein kinase 15)
- mir-124 (ncRNA)
- mks-5 (Protein fantom)
- myrf-1 (Myelin regulatory factor homolog 1, N-terminal)
- ncr-1 (NPC intracellular cholesterol transporter 1 homolog 1)
- ncs-1 (Neuronal calcium sensor 1)
- nekl-1 (non-specific serine/threonine protein kinase)
- nlp-14 (Neuropeptide-Like Protein)
- nlp-7 (Neuropeptide-like protein 7)
- nphp-1 (Nephrocystin-1-like protein)
- nphp-4 (uncharacterized protein)
- npr-1 (Neuropeptide receptor npr-1)
- npr-5 (G-protein coupled receptors family 1 profile domain-containing protein)
- ocr-2 (Ion transport domain-containing protein)
- odr-4 (Odorant response abnormal protein 4)
- odr-8 (Ufm1-specific protease)
- osm-10 (Major sperm protein)
- osm-3 (Osmotic avoidance abnormal protein 3)
- osm-9 (Ion transport domain-containing protein)
- pdf-1 (Pigment dispersing factor homolog pdf-1)
- pdf-2 (Pigment dispersing factor homolog pdf-2)
- pdfr-1 (Calcitonin receptor-like protein 1)
- peli-1 (Protein pellino)
- pkc-1 (Protein kinase C;Protein kinase C-like 1B)
- pnc-1 (nicotinamidase)
- R102.2 (DUF4440 domain-containing protein)
- rgs-3 (RGS domain-containing protein;Regulator of G-protein signaling rgs-3)
- ser-3 (G-protein coupled receptors family 1 profile domain-containing protein)
- sgk-1 (Serine/threonine-protein kinase sgk-1)
- sid-3 (Tyrosine-protein kinase sid-3)
- snai-1 (C2H2-type domain-containing protein)
- sra-39 (Serpentine receptor class alpha-39)
- srab-20 (Serpentine Receptor, class AB (Class A-like))
- srb-6 (Serpentine receptor class beta-6)
- srd-16 (G-protein coupled receptors family 1 profile domain-containing protein)
- srh-18 (Serpentine Receptor, class H)
- srh-74 (Serpentine Receptor, class H)
- srp-2 (Serpin domain-containing protein)
- tax-6 (Serine/threonine-protein phosphatase 2B catalytic subunit)
- tbb-4 (Tubulin beta-4 chain)
- tmc-1 (Transmembrane channel-like protein 1)
- trpa-1 (Ion transport domain-containing protein;Transient receptor potential cation channel subfamily A member 1 homolog)
- tub-1 (Tubby protein homolog 1)
- unc-103 (Cyclic nucleotide-binding domain-containing protein;Potassium voltage-gated channel unc-103)
- unc-9 (Innexin;Innexin unc-9)
- Y55D5A.1 (Mediator complex subunit 8)
